Factor: E2F8 (E2F transcription factor 8) (part 6 of 8)
Species: Homo sapiens
Database: GTRD 20.06
Method: at least one ChIP-seq meta-cluster of the factor in the promoter, -1000 to +100 bp from the transcription start site

Bound genes, continued:
ST8SIA5, ACYP2, ATG10, AC245052.7, AC026471.3, DCANP1, MCPH1, ENSG00000226853, SLC15A4, KCNIP1-OT1, ENSG00000231881, ENSG00000254363, RUSC1-AS1, ANKRD24, ENSG00000274949, PRPS1, STAT5A, ZNF763, RN7SL3, ENSG00000277444, MTG1, IRF2-DT, TRAJ11, SEPTIN6, ZSCAN5A-AS1,
ARHGEF26-AS1, MIR4449, SLAMF7, SHROOM1, RPL5P21, PEDS1, MIMS1, DUSP18, MARVELD2, ZNF92, AL133520.1, USP19, HACL1, ENSG00000266202, CNIH3, SLC6A8, FBXO45, C5orf24, PRUNE2, PXK, AC019254.1, KLKP1, CYP1B1-AS1, CHRNB4, PON3,
NCBP1, NUCLEOLIN, FAM78A, FAM86JP, AC087292.1, MIR432, PTK2B, VNN1, AP000365.1, HCFC1, KCNIP1-AS1, ENSG00000277563, ALS2CL, ENSG00000217488, ENSG00000244301, SMIM20, ENSG00000251778, CDC20, ZNF785, ENSG00000224086, LOC100419046, NOXA1, PDGFB, FAM241B, LOC102724023,
ENSG00000279243, PAK6-AS1, RN7SKP7, CDH20, FBXL5, SNORD55, C2orf92, SH3RF1, ACOT11, ARSG, AC020910.2, ZNF433, ASL, ENSG00000279865, ENSG00000221562, ENSG00000273155, ENSG00000265818, KIAA1143, MMEL1, ERG28, ACHE, ST7-AS2, NCAPG, MTDHP3, EIF2S3,
MT-TF, SLIT3, ARMCX4, LARP1, RNU4-48P, DLL1, HIP1R, PSMF1, STAP2, SREK1IP1, ENSG00000276055, MT-CO3, TMEM179B, PLEKHJ1, G6PC3, FMO5, ENSG00000283196, BCAN-AS2, TSPAN4, AC092059.1, TLE1, ACAT1, ZC3H10, ADORA3, ENSG00000279340,
KBTBD7, TOMM40, ZFYVE16, SENCR, CEBPZOS, CCNO-DT, LOC101928797, CARD10, SNRPF, SYNRG, DNAI4, KCTD19, ZG16B, CMC1, RAPGEF3, ENSG00000257364, PRKAA1, MGST1, AC113194.1, AC078852.1, PIEZO2, SQLE-DT, EGR3, SUPT3H, AL359397.1,
TMEM69, PKD1, PEA15-AS1, WDR75, NDUFB4, OR2J1, NUP88, PLCB3, MRPL37, SLC2A4, AC009509.2, CYB5R3, ENSG00000255073, COL8A1, MCF2L2, AC073508.3, LOC100289479, MYBL1, TINAGL1, AP004609.1, TAFAZZIN, FILIP1, PRRT2, AC138466.3, PAG1,
AC015849.2, LSP1, GPRIN2, PLAT, DPH5-DT, SMARCA1, DGKG, UNC13D, ENSG00000258384, ENSG00000255439, ENSG00000279259, CFAP20DC, TNFSF15, TPD52L1, ENSG00000245059, MCMDC2, RGS14, LINC01285, AL161772.1, LRRC2-AS1, SREBF1, ENSG00000214796, ENSG00000226412, ULK1, AC084864.1,
PREP, HNRNPLL, ZNF747-DT, ENSG00000271538, NLE1, RNU6ATAC32P, MIR3684, TSEN2, TREM1, MIR875, POLR1HASP, AP003680.1, IGFBP2, AC073842.2, SLC1A2-AS2, IL21R, ADO, ENSG00000271880, NOL7, ADAMTS20, PRSS8, SPOCK1, MSI2, AC233728.1, ENSG00000272693,
RNF112, ENSG00000253688, SNHG15, ENSG00000213060, RNU7-43P, PRKAA2, AC239800.2, AP001160.3, CMC2, ENSG00000280303, TSR3, DDX17, SCN8A, LOC101928053, FSCN3, ENSG00000255236, RFX1, VDAC2, BANCR, SNHG19, PPAN, SNN, LINC02872, ENSG00000251204, ZBTB46,
RASSF7, SRSF9, LOC124900242, TBCD, AASDH, SOX14, AL356859.1, NSUN5, ENSG00000258590, RBFOX2, EML5, SSUH2, AC109492.1, SLC2A1, PI16, AP006623.1, ZNF77, FAM151B-DT, AC005544.1, LOC780529, BMI1, HTD2, AL109811.4, AC008443.4, RN7SL353P,
EOLA2-DT, YRDC, ETHE1, HES6, LINC01564, ZNF654, COL6A4P1, ENSG00000283515, TOP1, CNTN2, TMEM254, LYPD1, AC120024.1, MIR9-1HG, NEK2, YAP1-DT, AP003354.2, LINC00957, ZC3HC1, PPP1R35, KLK10, ELMOD2, GDE1, EPHX2, NOL4L-DT,
LTK, ENSG00000235848, IL6ST, TOB1-AS1, GREP1, SYDE2, ERMAP, AC006116.5, TMEM11, LOC105370941, ENSG00000228393, LINC01283, ENSG00000233962, ENSG00000271547, ENSG00000275468, AMDHD2, ENSG00000250891, GOLGA8B, JSRP1, LINC00665, ALDH1A2, AC104389.5, MANEALP1, GPC1, PAF1,
AC010519.1, SLC25A12, ENSG00000204060, RCN2, AC006115.1, LIN54, MYH11, VWA8, ENSG00000230641, PLEKHD1, SDAD1, GAS6, CSF3R, CLCF1, OSMR, DNM2, ENSG00000269859, RPN2, SACK1C, TIGD2, PDE4DIP, IRAK1BP1, TFAP2C, MAGOH-DT, SLC2A3,
ENSG00000214283, ENSG00000229068, AC004160.1, ALG13, AL158832.1, DNLZ, DHFR, NUCB2, ENSG00000258658, ENSG00000232057, SMARCD3, IREB2, GMEB1, AL031985.3, CTXN2, LOC105375635, ABHD17A, ENSG00000255992, KRT18, SAMD4A, FIS1, THAP8, AL137798.1, AL139288.1, GRIN3B,
ENSG00000233108, KRABD2, ZNF830, KHDC1, SAP30BP, OTOF, CCDC171, SMPD4, TRMT1L, RFPL2, GPR18, TLCD5, PROSER2, SNRPA, LINC00543, ENSG00000255595, CASTOR3P, TRPM7, LINC03100, AC006064.1, TMEM198, LINC02458, TPR, ENSG00000242759, PLEKHM3,
BCL11A, MIR548AW, RNF122, PCNPP2, LOC124900372, LINC00996, PKP2, FOXS1, RPUSD2, AHDC1, BLVRB, ENSG00000267477, ODF2L, LOC101929566, MYOM2, SUPT6H, ENSG00000273621, FAM227A, APOE, UMAD1, FAM114A1, FOXI3, THSD7A, PEF1, PUM2,
RNASEK-C17orf49, ITPKB, CTTNBP2, ENSG00000278891, DHX29, ENSG00000203546, ABCC11, SUGT1P1, ENSG00000270576, SHLD2, RPL36AP38, RAB7A, ENSG00000267140, RNA5SP283, HIPK1, FAM193A, ENSG00000255568, PRNT, ERICH1, NUP133, ENSG00000283679, AL354813.1, EDC3, MOB3B, PPP2R5C,
GPAT3, CKS2, PPP2R5D, NIPSNAP1, ENSG00000279781, TSPO, STK32B, ALAS1, NTRK2, LINC02055, FN3K, SYVN1, NQO1, APOM, LOC124904582, CERCAM, CDK2, LRCH1, DBT, WDR35, LMO4, ATXN1L, CORO1C, MAFTRR, PXN,
ALG12, HMGA2, FIGN, NRP2, CDCA7L, TPCN1, CCZ1B, LINC01251, WDR47, ENSG00000260342, RNU6-883P, PSPH, ZNF610, ENSG00000260219, RSPO2, ADGRE2, AC104564.5, ZNF561-AS1, LBHD1, SPO11, COL9A3, ENSG00000232118, IL27, ENSG00000262660, MIR5787,
ANO9, SLC25A13, ATRAID, POLH, CCDC13, PCDH10-DT, KRABD4, SMIM30, AL355336.1, MAP3K13, AL445423.1, HPS3, RGS19, CD99P1, C11orf52, CBY2, ENSG00000259577, MBOAT7, IGHMBP2, ENSG00000225880, HAMP, RIMS1, AC078802.1, IRX6, MGP,
GOLGA8M, GPS2, IFFO1, CALHM5, LOC124900558, RN7SL403P, WNT9A, ENSG00000225779, ENSG00000243494, ADGRG7, AL132801.1, ENSG00000249319, PER2, CDC42BPA, P2RY8, ENSG00000260803, GPR157, ENSG00000237021, PIWIL2, PIAS4, ENSG00000256826, LIG1, KAT2B, GPR179, GML,
TOMM34, SGPL1, PRPF38A, RAD23B, RNU6-85P, MCM3AP-AS1, MFSD1, SMYD1, BTAF1, ENSG00000259315, ZNF394, ANKRD46, ANXA5, ENSG00000176912, NMB, HHAT, CLDND1, TOX-DT, SETD9, MIR559, AC104521.1, RFX2-AS1, ENSG00000256968, STAG3L5P, NT5C3A,
LMAN2L, HDAC11-AS1, PREX1, BRPF1, ENSG00000266865, UBR1, NAPA, ADGRG3, MYLK, AC004895.1, ENSG00000226944, TBL3, LACTB, SNORA75, ZNF37A, MIR548C, RAB14, NCOR2, UHRF2, ULK4, ENSG00000274688, FES, MORN4, ENSG00000276530, RFXAP,
CCDC39-AS1, HOXA3, PDXK, SLC38A2, SLC38A11, ZNF862, C10orf90, ENSG00000213443, HYI-AS1, RNU6-1108P, MVB12B, ENSG00000230310, MATN4, ENSG00000261420, SLC52A3, CIDEB, LRP6, TMA7B, DDX3Y, NDUFB11, RPS7, ENSG00000226212, AC093512.1, AC002428.1, CACNA1B-AS2,
NME1, EXT1, COL26A1, ENSG00000267827, ENSG00000283619, MIR1224, HFE, ENSG00000280417, CCDC32, TTC5, DYRK1B, AC103726.1, SPATA17, ENSG00000248986, ZNF625, AC061961.1, PIWIL1, ESAM-AS1, LNCOC1, CTPS1, RNF2, ODAD3, ENSG00000256196, ACOT6, ELF3,
PTGER3, RRAS, RPL7P4, CHAC2, CFAP184-OT1, FAM86B3P, ZNF34, PRDM14, DENND4C, ENSG00000280537, CEP295, ENSG00000243828, LYRM4, POLE4, SPP1, BIK, ANKRD13C-DT, AC006504.7, AC012574.1, FAM204A, PDE4B, RHOT1, MIR490, KCNN1, AL158196.1,
ENSG00000227203, RAB3A, SNORD89, SGSM3, ENSG00000224309, PTPN18, ENSG00000064489, ESRRA, ENSG00000253552, SLC9A1, RBPJ, FABP3, KLHL20, RILPL1, FZD5, RBAK, ENSG00000230400, AF279873.3, KCNS3, ENSG00000152926, CCDC181, AHI1-DT, LOC730098, BLTP3B-DT, RAB37,
TEKT3, CYP2S1, CTU2, PHC1, AL035427.1, PPP2R2A, MIR4324, XRCC1, AL445237.1, AKIRIN1P1, RNY1, PRPSAP1, ENSG00000251467, METAP2, FAM240C, TSHZ3, THBS3, CNR1, MTA1, MDN1, EP400, ENSG00000256646, ENSG00000272679, RTRAF, RINL,
GABRA4, B4GAT1-DT, CEP83, PFKFB2, SLC25A5-AS1, LINC01210, GATD1-DT, USP33, AC244035.2, RENBP, HTATIP2, AC138207.1, KIF27, SLC41A3-AS1, NKAPP1, PLEKHA1, C5orf47, AL137856.1, UBE2A, GLIS2, AL035701.1, BHLHE40, SF3B2, TMEM116, CHP2,
BMPR1A, METTL27, FAAH2, ZNF324B, REL-DT, ZNF407, RPS10P30, RASSF10, FRS3, SYNPR, DAPL1, GAS1RR, AC119424.1, ILRUN-AS1, AC007922.1, CCDC187, ENSG00000272273, GRIK1-AS3, AKAP11, CERT1, TUBG2, EIF2B3, ZNF496, MEIS2, CYP27C1,
PLEKHG5, ENSG00000203761, OAZ3, IRF4, EPB41L2, LINC00641, DNAJC25-GNG10, SMIM1, LINC01780, BPIFA4P, ABI2, AC027796.1, ZNF655, AC008734.2, ADAMTS7P3, ACD, DNAI3, RNF212, RFX3, NR6A1, LMF1, ENSG00000229582, RPS10, ANAPC11, CCDC134,
NEUROD4, BEX2, RGL4, ENSG00000258507, AP1B1, ZCCHC12, TREML4, APLP1, ENSG00000279412, GABRA6, ENSG00000230647, DPYSL5, SPDL1, ENSG00000280053, NCF2, KRTAP5-11, VPREB3, ADAM12, IKBIP, SDK2, REPIN1-AS1, ZNF710, DHRS3, AC093010.2, WWC2-AS2,
LOC101928401, SRGAP3, CPSF7, DISP2, RAB2B, NPIPB2, EPG5, AC124067.4, KRT4, LINC01730, PSG6, COL2A1, AP001029.1, ENSG00000204709, ENSG00000247844, RUVBL1-AS1, GNPTG, VWA2, CYLD-AS1, CSNK1D, ENSG00000267740, GMFG, ENSG00000228293, ZFAND2B, MIR6813,
UBA6, ENSG00000279366, PRDM7, ATE1, ZNF76, IFT80, IGHVII-60-1, RNU6-522P, ASCL4, HVCN1, SH3BP1, DLGAP4-AS1, SOX18, SETD4, AC024267.6, COQ7-DT, SOBP, MIR638, AC011374.1, ENSG00000248275, ZNF143-AS1, SMG8, TPM3P9, RNU6-395P, HRCT1,
NAMPT, ZNF606-AS1, ABHD10, BICRA-AS2, CDC123, TMEM244, ENSG00000182912, GRM2, ENSG00000224467, ENSG00000271109, CCNE1, BAX, CYP2AB1P, FAM162A, RALGAPA2, TXNL4B, JPT1, ANK3, ASF1B, MPV17L2, NCLN, MANEA-DT, ZNF511-PRAP1, DVL3, PCED1A,
ATP5F1D, CTNNAL1, ZW10, KIAA1958, ITPA, PITPNM1, STXBP5L, ENSG00000243022, LINC01126, SLC4A11, BUB1B, MIR1538, MCRIP1, ZNF577, PIGC, WDR72, ENSG00000158747, LINC00163, ENSG00000271509, FBN1-DT, AC017104.1, MIR3181, TWF2-DT, KEAP1, ZNF714,
WDR74, CYP3A7-CYP3A51P, VSX2, RPL26P28, ENSG00000231304, SRP54, ENSG00000269110, REV1, H3C8, TMEM64, MRPL33, TTC38, RN7SL851P, TMEM26-AS1, CHRM3-AS2, AQP7, B3GNT8, MRPL10, PKP3, FGF7, SPDYA, EBLN3P, SPIRE2, AC006213.2, ZNF436,
ZNF561, ENSG00000283376, OXSR1, TYMS, KCNC4-DT, PATL1-DT, FANCI, CYSRT1, AC068473.5, AC008808.1, TNRC6A, ANGPTL4, BGLAP, ENSG00000261226, TMED5, SSTR5-AS1, TRDMT1, METTL16, CGRRF1, PARP16, ENSG00000270856, CERS5, ENSG00000229703, MIR3659HG, ABCG2,
JMJD6, MXRA7, TCF12, AL034548.1, MIR301B, ZNF507, C19orf44, CIAO2A, ELOC, ENSG00000234663, BEND3, RNASEH1-DT, IL31RA, DOCK2, ENSG00000223503, AC108134.2, SHISA4, LINC01471, AC005828.4, FIRRM, H2BC4, AC022819.1, SLC25A32, CPED1, TNPO3,
SERPINB1, PSAT1P3, DMPK, KL, ENSG00000283143, ENSG00000244573, FRMD4B, ENSG00000268173, RDH10-AS1, AC092143.2, ZNF575, ENSG00000250522, PLA1A, ENSG00000250385, PTPRG-AS1, MIR6892, BCKDK, CDC50B, SESN3, BLTP1, RUFY2, CNTRL, CASP7, UEVLD, MYO5A,
FBXO3, ZFYVE27, ENSG00000274381, SPIN1, NFKBIA, ENSG00000272459, DIAPH1, ENSG00000254712, LOC105372143, ENSG00000239828, RNU6-466P, PMF1-BGLAP, LOC124900268, RUSF1, LOC105369167, CLECL1P, ZMAT2, RNU6-506P, PDK1, SSC5D, DMAP1, PPP4R1, ENSG00000279482, PSMC5, MAP4K4,
USP8, ZMIZ1-AS1, AC106900.1, PHGDH, TSNARE1, SMARCD2, GCSH, ENSG00000259720, ERICH6-AS1, TDRD1, ENSG00000280987, RNVU1-14, ZNF451, PTTG1IP, LINC02739, LINC03065, PRSS35, GABARAP, RPS29P25, HOXA11-AS, CCNT2, ENSG00000231703, NDUFAF4, RN7SL466P, DRC5,
RIIAD1, AP000894.4, ASNSD1, UBE2F-SCLY, ZNF333, ENSG00000253172, PLEKHN1, CLIP1, TBC1D22A, SNRPA1-DT, MTMR14, SMIM29-AS1, CRYZL2P-SEC16B, CDC42EP3, ENSG00000258592, NSMCE3, LARP7P4, CHKB-CPT1B, ANKRD29, SNHG21, MIR449C, ARK2C, PRKG2, AP003717.1, MIR194-2HG,
ENSG00000251461, RNU1-5P, SNORD20, RASA2, CCNG2, AC009053.2, FAM110A, SPAG7, GPRC5C, KRT42P, TMEM168, TRAF3IP2, BABAM2, SAT1, ZNF326, YAE1, CSKMT, SLEAR, ZNF521, SLC10A7, WDR55, TIPIN, AGGF1, PIN4, LY96,
ALDH7A1, ENSG00000179899, ENSG00000257327, NFYC, ENSG00000278999, NEK11, ENSG00000234282, EGLN1, DUS2, FAM91A1, TULP3, ENSG00000231516, PARP12, WASHC5, TMEM187, SFRP2, GET1, FXYD2, BTF3L4, LINC00229, MICOS13, C2orf68, AC231533.1, SDHD, LINC02831,
MBD1, TSTD2, ENSG00000230671, ENSG00000237676, RDUR, ENSG00000272869, CALM2, AP001626.1, TOR1AIP2, ENSG00000216331, ATP6V0D2, PCCB, ALKBH7, DPM3, AAMP, ABITRAM, RAB11FIP3, ADARB2, VPS16, PPIC, AC016405.2, IFI6, ENSG00000274322, PDHB, WNT5A,
GGPS1, ENPP5, AC092435.1, CENPK, ENSG00000255835, LOC124902076, C2CD5, BCRP3, AL031008.1, CHCHD5, MRAP2, TMTC4, ARHGAP44, HCN4, ENSG00000253234, SLC25A47, PPP4R3B, HSD3B7, PRKG1, ENSG00000280035, LAS1L, TBC1D20, LONP2, SPTBN4, DDR2,
TBC1D10A, PTGES3L-AARSD1, AC064807.3, ENSG00000175779, PRR4, CES1, ENSG00000215878, ENSG00000279423, UBE2N, PIGF, AC022778.1, H3C6, SARS2, ABL2, ABHD2, ENSG00000226942, MIR1266, GOLPH3, AC021736.1, NAA30, SNAPC2, MAGED2, SEPTIN2, XRCC5, OR56B3P,
EMD, MIR4292, PABPC1L, TMEM106A, GALNT1, HLCS-AS1, TMEM132E, FGD5, POC1A, FGFRL1, CHAF1A, AZIN2, H3-3A, PLA2G12A, WEE2P1, UMPS, TMPRSS4, ALPK1, DUSP7, LOC102724511, ENSG00000260991, IER5L, AL160411.1, DNAJC17, ZMYM1,
RPL15P16, VRK1, SYNJ2BP, SRP9, C8orf48, EXOSC1, ENSG00000258325, MIR4258, TMEM100, LINC01806, NDUFS6, ENSG00000238123, APOO, AC026691.1, GPHRB, PCSK4, P3H1, CCZ1P1, TREML2, AKR7A2, MDM4, RB1, UQCRQ, TOMM5, ERC2,
AP001453.1, ENSG00000253383, ZNF18, ENSG00000278982, AC096920.1, CTU1, AC090617.2, ADD3, AUTS2, RNASEK, BEX1, LOC286177, KANSL2, C2CD4A, PIN1-DT, PLPP3, ENSG00000248795, RRP9, FLNB, CCL28, TSPYL4, HOOK1, MASCRNA, AL445471.2, HTR5A,
GRK3-AS1, ENSG00000126861, AC022511.1, AC048383.1, DENND2C, CCNC, RPS27AP6, RNA5SP323, MIP, SNX13, ENSG00000253455, ENSG00000262831, DCTPP1, GGTA1, MRPS22, ANKRD37, TP53INP1, RNU6-178P, CENPS-CORT, FKBP3, PRKAB1-AS1, TBC1D14, DDX11-AS1, ASAP3, MIR153-1,
ABCA15P, AC009902.3, TIMP3, ENSG00000228481, ENSG00000273734, P3H2-AS1, SST, MAFF, AC020978.4, GREB1L, MXD4, PRR12, RPS24, ADAM32, SLC4A2, CYREN, ADGRB3, C19orf12, SUV39H1, CYP2T1P, OSTM1-AS1, FBXL12, LINC00612, ENSG00000275163, RTN1,
ENSG00000259269, KCNC3, FARP1, GNAL, C16orf86, PIAS2, ETV5, ZNF223, SLC22A11, HJV, MIR3133, ENSG00000224066, RNU6-1128P, AC022916.1, ENSG00000261215, AC009097.4, FITM2, RBM12B-DT, SLC35A3, GOLT1A, SNORD26, BRD1, ENSG00000239911, RAP1GAP2-AS1, SCNN1A,
UBN1, HNRNPUL2, ARHGEF37, DYNLL2-DT, C3AR1, ENSG00000236318, SARAF, SNORD84, UBA1, FOXP4, MYD88, TTN, FBLN7, CDK11A, TPST2, ENSG00000261717, ENSG00000280893, ENSG00000179082, AC104389.2, AC131235.3, HGFAC, SLC6A15, FADS2, ITGAEP1, PDCD6IPP2,
NEDD4L, PPM1A, EXTL3-AS1, GALC, LGMN, NDUFA11, UBE2Q2P1, DDIT3, AC106795.3, TMEM177, XPO6, FCER1G, SMAD3, ENSG00000282682, ENSG00000181135, GLDC, ENSG00000259441, AC004771.2, ARSJ, SNRPGP14, NME3, KLF13, MYBPC1, NPFFR2, DGKH,
MIR3197, ENSG00000270604, AC100871.2, XPA, LOC124904917, BRAP, ABI3BP, LOC107986277, CNNM4, ENSG00000247199, COQ9, LCMT1, COL6A3, VDAC1P9, XKR6, TMEM192, AL390066.1, MTMR2, TRMT2A, MTMR3, NKAPD1, ZBTB26, LOC124900430, ENSG00000259215, ELMOD1,
COQ10A, ENSG00000250129, KCTD21, PPM1K, RNASEH2B, RBM34, DCTN6-DT, RSAD1, RNA5SP367, CELA2B, EVA1C, PITPNC1, PRKAG1, DRC12, SAXO5, AC020743.3, ZNF311, ENSG00000236514, DLEU2, SASH3, UTP14A, ASTN2, CABLES1, TBC1D30, ENSG00000264714,
LOC101928940, NOTCH2NLA, HIPK2, FAF1, MAML3, TFIP11-DT, ENSG00000279772, ITPRIPL1, TTC1, C1orf56, TH, MT-TH, ZNF484, PIP5K1B, ENSG00000279126, NPRL2, ENSG00000243280, DUSP28, THSD7B, LOC101060000, TJP1, PRSS41, ENSG00000269588, PHACTR4, SLC19A2,
TLX3, NOP9, CCDC158, PITRM1, CAMP, ENSG00000279339, TMEM123, TNFRSF13C, RABL2A, PTBP2, RNU11, CYP27B1, ENSG00000237786, ZNF391, GNAS, LEPROTL1, LINC02949, SFXN3, RPL23AP90, AL929472.3, VAV3, FBXO27, DEFB135, DMC1, MIR4733,
ARL16, SIRPB3P, KIAA0040, NCAM1, EEIG1, GIT2, ZGRF1, LRRC9, RHOF, RPS4X, CLK2, ERI1, EEF1A1P45, LOC124903852, STK38L, QNG1, ENSG00000250564, GINS3, CDK14, GSTM4, AP1B1P1, N4BP1, SIRT2, ANAPC7, AC136424.2,
PLS3, FAM111A-DT, ENSG00000268434, RAD9A, ENSG00000268797, CRADD-AS1, NELFCD, CCL18, IGHJ3, CTDP1-DT, TMED7-TICAM2, INO80, HOXC12, PCDHGA8, ENSG00000228175, HNRNPH1, RMI2, BIRC6, ENSG00000260851, CPA4, PEX26, CAMK1D, LARP7, ECHDC2, TPRG1L,
POLM, KPNA4, CCZ1, GSS, ATP8B1-AS1, GOLGA5, AC103591.3, KRTAP21-4P, PMS2P7, H2AC17, TLCD4, RN7SL1, ANKRD22, CXCL2, ZNF112, MRFAP1L1, RPL26L1, ERFE, ENSG00000273025, MARCHF1, LINC01589, NPY2R, ACOXL, SSR3, CSAD,
ANGPTL3, HSPA8, FOXM1, ENSG00000258959, ENSG00000259078, ENSG00000279716, CHROMR, MYBPC2, CMTM7, PDLIM4, ENSG00000235369, CHD9, ZBTB45, SPANXB1, CELSR2, ENSG00000228432, CRACR2B, LOC107985020, PLEC, PHYHD1, ENSG00000250417, SLC66A3, EOMES, CELA3B, ENSG00000274197,
PRDM6-AS1, HSD17B3, APMAP, ENSG00000253677, AC002310.2, CDIPT, CCDC102A, MGAT5, EAF1, NINJ2, KRT86, HHIP, ZNF462, KCNQ3, PSD3, CCDC159, ANO6, INAFM1, DIAPH2-AS1, PGLS-DT, MIR124-2, LRRC14B, APOBEC3H, URAHP, HSPA4L,
RASSF2, REC8, ENSG00000272752, ENSG00000259162, LINC01644, ZNF653, AC092119.3, RIMS3, PSMB3, INHBB, ENSG00000253954, USP46-DT, INO80D, ENSG00000227009, JAG2, ENSG00000231907, SLC35A2, KANK2, FBXO43, NT5DC1, ENSG00000271980, RSPH14, ENSG00000279306, LOC102723566, GRAMD1C,
AL136295.6, ENSG00000283155, NFE2L1-DT, GPN2, MAP1B, BCORL1, AC020891.2, AC016751.1, FAM20C, LRRIQ3, INTS7, AC091179.1, PRKY, ENSG00000266673, H3P42, FXYD6, TFPT, ENSG00000248397, TAF10, ENSG00000238141, PSMD14, MID2, FAM181A-AS1, GLI1, GRAMD1B,
AC233701.1, LRRD1, QSER1, SLC29A4, ENHO, CDC42EP2, FABP6, PAFAH1B1, SOX1, S100A8, ZNF213, ENSG00000270954, CENPT, ZNF569, SRSF12, VGLL4, ZNF483, KRT36, INPPL1, GLRX3, EPHA2, TPM1, CFAP95-DT, LILRA6, GRHL2,
ADRB1, LOC105372424, AC009268.2, DGKE, MARK4, GLG1, PAM, ESS2, ENSG00000228590, ENSG00000257488, INHBE, AC015802.4, ENSG00000271380, ARHGAP31, ENSG00000240477, HOXA7, CCDC88C, COG7, COL25A1-DT, MIR3140, AC004233.2, CHTOP, LINC00662, FAM219A, RAD51,
MMD, NDUFB1, ENSG00000279861, SLFN11, TMEM51-AS1, EIF2B5, SH3YL1, TMEM135, IL34, MGC12916, LAMB4, PHTF1, OGFOD3, AGPS-DT, SINHCAF, FABP5P5, NSL1, DCTD, MORC2, RBKS, LINC01990, RNPEP, PTGES, ENSG00000255085, ZCCHC7,
H3C1, ITSN2, SPRED1, BTNL9, DERL1, HS3ST5, HSP90B1, MGAT4B, GPAM, ENSG00000228135, STOML2, BANF1, TNFRSF10A-DT, SPATC1, CNST, DCAF4, ENSG00000267348, MKRN2, CALY, DDX56, ENSG00000251131, ENSG00000227992, ZC3H3, RRAGD, UNC119B,
PSMD5, C5orf22, AC021242.3, WDR1, ENSG00000225978, TRIM16, GCLC-AS1, STK38, LTB4R, ATP6V1G2, MICA, SRP72, GNG3, RNF212B, ZNF595, RPS28, RPL23AP61, LOC102723413, LRRC37A7P, ENSG00000232350, SIRAL1, PRR35, SLC39A4, RDM1P5, RNU1-103P,
ENSG00000257129, CENPU, LINC01128, AC074138.1, DZIP3, AC108693.2, SPACA9, MIR4672, AC064874.1, NFKBIZ, LSM2, ENSG00000249345, ZNHIT6, ENSG00000236060, ZWINT, ENSG00000215790, RNA5SP461, FRMPD4, DNASE1L2, TXNL4A, PPP2R2D, SNAP47, CCNB2, ENSG00000228111, CALM1,
LCP1, FAM222A-AS1, ELL3, RNU6-725P, C1orf216, PTK2, AC011455.1, TRIM22, CDK2AP1, ENSG00000281641, REXO1, WDR13, NIPA1, ENSG00000260735, MZF1, LINC01986, RPL31P33, ENSG00000275625, FKBP9, ENSG00000249372, EI24, TBC1D17, AC098614.1, ERO1B, ENSG00000226577,
ADAP2, ZFP30, RN7SL336P, SLC22A16, LINC-PINT, PKIG, ZNF217, AC023389.1, ABCC3, AC026191.1, RWDD3, PTHLH, ENSG00000225234, HIVEP2, AL138762.1, ENSG00000254271, LINC03078, LRRC37A5P, CCM2, ERP29, MIR625, GSTO1, KCNK6, ELOVL4, OPN5,
LINC02851, BDP1, USP28, MCOLN2, AC104135.1, CRIP1, FZD9, ACER3, NECAB2, PRAME, SECISBP2, ENSG00000255286, MRPS11, CGAS, RABIF, AVIL, IL17RD, AC010729.2, ENSG00000275908, ADAM9, AC233992.3, BCL2, TBC1D1, TUBB8, HNRNPH2,
GNPDA1, NIFK-AS1, ENSG00000182057, THUMPD3, PARP14, DOK2, ENSG00000231160, RPL21P25, ENSG00000233565, OSBP, ENSG00000274114, ENSG00000225506, RASAL2-AS1, ENSG00000267314, H4C16, ADPRH, KCNA3, SHOX2, BOLA1, WAS, PCDH12, KIAA1671, SIKE1, CDKN2D, ENSG00000175170,
DOCK4, ELF1, TMCC2, DTX3L, CTBP1, OGDHL, MRPS17, ENSG00000224311, RBFOX3, ENSG00000261471, ABHD8, HDHD3, PHB1, EPCAM, AC009097.2, VMA22, AC121757.1, ENSG00000228903, CAMK2N1, ENSG00000269763, DHX58, ERC1, ARF6, DHDDS, PHF2,
STK26, ENSG00000267340, CASC11, SPATS1, PALS1, DGUOK, IFI16, AL359979.1, SYNE4, PFDN2, KLF2, ADH5, SNX1, MIR138-1, DNAJB1, SURF4, CHRNE, GCH1, MAP6D1, SFXN2, SPHK2, HTR7P1, ENSG00000268510, DBX2, ENSG00000254348,
LINC03011, CD40, ENSG00000236816, DAGLA, AKIP1, H2AC14, C11orf21, FAM86FP, AL161785.3, CREM, HMGN1, MACO1, AC131254.2, CDKN3, FGFR2, UBE2G2, CLDN1, NCMAP, MUC19, ZNF768, MACROD2, CPNE8, HDAC4-AS1, SMPD1, NRAP,
CCNB3, OXA1L, IL1RN, ENSG00000233613, RNU2-4P, ZNF175, AC008415.1, RABL3, RPL36, ENSG00000239523, CCNQ, RSRC2, ZBTB49, PEX12, OBI1-AS1, NDUFV2, ENSG00000273137, RNU6-1177P, GGA1, ZNF487, DNAJB13, ENSG00000258666, AL606970.2, AL356309.1, EMSY,
SLC35E3, SAFB2, MRPS33, ENSG00000213871, PAAF1, C3orf80, TTYH3, ENSG00000280200, PPP1R9B, COG1, SPATA12, AK6, GPSM2, RNU6-104P, MTF1, SKOR1, COL11A2, AL499627.1, FEZF2, LRP1, RN7SL357P, MAP4K2, UGT3A2, IGLV2-33, ENSG00000249421,
TIGD1, MSR1, RPL32P22, GALNT4, SPEF2, TATDN1, TRAV8-2, TTTY14, LINC01356, BKGD, RABGAP1L-DT, LOC124901355, OTUD7A, ZNF385A, DNAJC5, REX1BD, ENSG00000273998, ADCY7, BET1L, RNU2-37P, C19orf73, AC011747.2, LINC01134, ENSG00000226536, DDX59,
CELF2, QDPR, DKFZP434A062, FERRY3, STXBP3, AC134772.1, RN7SL178P, LINC00243, VRTN, CUEDC2, SYF2, PUDP, PLD6, MTCL1, ZFP2, PAFAH1B2, PARP6, GINS4, AFF3, AP3S1, C5AR1, RNA5SP21, ODC1, RAET1G, MAML1,
ENSG00000225370, ENSG00000228242, NARS2, AP002802.1, AC068205.1, NOP35P1, DNPEP-AS1, ENSG00000251273, FIP1L1, PPARD, PCDH19, KIF22, ART5, CINP, PIGV, METAP1D, ENSG00000232909, ZNF593, GPR3, SDR42E1, EFHD2, COL4A5, CYP2U1, MT-TR, AC084291.1,
NUDT16-DT, UGT2B7, UBXN7, CD27-AS1, STRC, NR3C1, MIR6821, LARP1B, EMC1-AS1, C1D, SHE, RNU6-57P, MAPK4, ISCU, SLC25A14, TARDBP, UPF2, WDR77, MMP15, INSIG1, CNTNAP2, RNU1-19P, AC096745.2, LINC00993, RNA5SP304,
C16orf46, ENSG00000237704, PRSS53, AKAP13, ENSG00000251670, ENSG00000255397, BCL2L2, ARMCX3, ENSG00000228506, BPI, KANK1-AS1, NIPBL, AZU1, R3HDM1, C7orf25, ENSG00000245468, ENSG00000250986, CNN3, PRKAR1B-AS1, ENSG00000253590, RN7SKP175, MPV17, CEACAM4, MPG, HNRNPA3P16,
WDFY2, PTPN1, LCN8, RNU6-626P, TSHR, LINC02028, ENSG00000258790, GPC6, GTPBP2, WDPCP, STK3, SNCA, MARS1, ENSG00000230155, MAP3K14, MIR5093, ACVR1C, OTX2-AS1, MRPL13, POLE3, RXFP3, JUP, EIF2B1, HARBI1, CEP68,
AKR1D1, ENSG00000274121, PHKG1, ZNF239, MIR4752, FGF18, EOLA1-DT, ENSG00000276185, WTIP, KGD4, SLC38A6, SGSM2, ETS1, KRI1, GPNMB, AC004466.2, CIMIP2A, ENSG00000272772, THBS1, ENSG00000230866, YPEL3-DT, HELLS, MED4, ZFHX4, POU2AF1,
GXYLT2, UQCC6, SELENOV, ZCCHC4, MYC, HYCC1, DOCK8, CYSLTR1, ENSG00000257818, KCNJ3, AGO2, ENSG00000246889, ENSG00000166848, TOR2A, SYT1, FOSB, NABP1, TMEM68, LYRM7, PRMT5-DT, COSMOC, CCER2, SEC14L5, SNORA17B, SPOCK2,
AC087388.1, CRISP1, AC004522.3, EPIC1, ENSG00000231243, BLOC1S5-TXNDC5, PSMD13, STPG3-AS1, ENSG00000283321, GTF3C5, DDX39B-AS1, ENSG00000273106, IFI27L2, SYBU, ENSG00000279672, GRK3, SRP14, LOC105375924, ENSG00000224535, CROCCP2, RETREG1, DDRGK1, ADGRD2, NEK10, AC080013.5,
SPEF1, DTNBP1, TIPE3, ENSG00000228015, LINC02898, LOC101927692, BAHD1, GCLC, RPL35P5, ACAA1, AC132938.1, NOL3, AC010325.2, PWWP2B, KIF16B, KRABD5, SNX5, YLPM1, DLGAP3, AL592071.1, FAM86GP, CEMP1, GRAMD2A, SH3PXD2A-AS1, SIGLEC12,
ENSG00000261303, SPICE1, R3HDM2, TMEM132A, FLYWCH1, OSBPL7, DHDH, SNX6, AL354836.1, LAMB1, SELENOI, DTHD1, MIR142HG, AFF4, SEMA6A-AS2, SHOC2, TRIM24, TRIM65, ENSG00000229291, BEND4, ENSG00000225979, ENSG00000214369, ENSG00000266969, TMCO6, RNF167,
AC026803.2, ENSG00000251184, QTRT1, CDC42, ENSG00000248999, CFD, AP001178.1, PRR15L, RPAIN, ENSG00000238290, DUSP4, MAP7D2, ZNF835, LINC01745, AC006076.1, ABAT, PILRA, NTRK1, SYNPO2L, AC009686.1, PON2, MIR4470, ACACB, ZAR1L, ENSG00000251026,
MRPS14, RUNDC1, ZNF701, GRAMD4, MEGF10, SRR, LINC00158, AFG2A, ENSG00000169084, PCNT, NTNG1, ENSG00000253507, DLST, PRODH2, ARPC2, THRB, GSTM5, QPRT, GABRE, MIR3659, ZGLP1, DCP1A, ABHD18, ANKUB1, MIB2,
DNAAF8, ENSG00000226864, RNF150, BRWD3, AC093281.1, PGD, TSHZ1, PELI3, ZBP1, CFAP53, HLA-DPA1, PDK3, SPMIP4, C14orf132, SPIRE1, FA2H, PCAT18, MTCYBP19, SLU7, ATP5MC1, PRRT1, PIGG, CORO7, WDR5B, CCDC17,
ATP6V1D, ETFB, BRIX1, ATP1A1, OGFR-AS1, TCL1A, CHIT1, CNOT9, BAHCC1, ENSG00000277408, TUBD1, ENSG00000255432, NPY1R, ACLY, CAND2, NUDT15, ZNF230, PDXDC2P-NPIPB14P, CCDC106, NCOA6, LINC01275, FOXP1, RFK, RASD1, LYPD5,
SWSAP1, PHF7, CAB39, ENSG00000231467, ZNF70, SYN1, ENSG00000248840, HSF4, CNTNAP1, MIS12, CAAP1, WASL, ERCC3, SEMA5B, AC006441.3, PEX2, RRAGC, CCNYL7, MIRLET7IHG, NRXN1-DT, C19orf38, USP3, SLC25A19, ACY3, MAL2,
LINC02259, CFAP91, MIR3945HG, RRAD, MINDY2, ENSG00000220131, GLTC1, PPP3CC, NCAPG2, EEF1D, RNF32-DT, ENSG00000280376, TTC23L-AS1, EEPD1, LOC124904154, AL033528.2, LEMD1, FMN2, AC006581.1, DDX39BP2, OXA1L-DT, AC079866.2, CEP76, FBXO22, RNF217-AS1,
RNU5E-6P, ENSG00000272205, SRPRB, ING2-DT, YWHAQ, CAMSAP1, AP002807.1, PRL, SELENOS, CEP19, MPC1, GNB1-DT, LOC105370769, ABTB2, VPS13B-DT, COQ2, SNORD54, ENSG00000258404, MTERF2, MIR1269B, AC005586.2, PLD2, OLFM1, SPATS2L, SIX4,
ZNF639, EIF2AK1, MIR135B, KIF5B, H4C1, PGM5, AC107072.1, OR1F12P, RNASEL, ENSG00000217159, DCAF17, SURF6, FANCG, ENSG00000254610, ZBTB3, PTDSS1, IL15, RABGGTA, CTSG, TRGV9, ENSG00000238287, HAUS4, FGF13, NKTR, ENSG00000232412,
PLCXD2, MAPK8IP1, MAT2B, ENSG00000274430, SEC14L1, ENSG00000227014, CIB2, SLC7A11, TEKTIP1, COL17A1, SPSB1, ENSG00000225302, ZNF606, AC100778.3, SEPTIN3, JOSD1, CST9LP2, SRXN1, PRF1, UBAP2, ACP7, AC008115.3, PTPDC1, ZNF358, PGPEP1L,
RAB43, NCOA5, EVPL, NGF-AS1, FBXO11, SPTBN1, TMEM145, CAMKMT, TIFA, DMTN, CCDC125, AC008763.1, MRPS30, ZNF321P, LINC01480, RNU6-563P, BABAM1, AC011611.2, ENSG00000229694, CXorf65, MIR762, SERPINB8, SNAP25, PLPBP, LINC01180,
DPF3, STK40, SPSB3, VWDE, PRKAR1B-AS2, KCNH8, ORAI1, ENSG00000255427, H2AX, PPP1R16A, RPS20, CD300A, EIF3I, NAA50, CCR10, ENSG00000226067, CCSAP, MYCBP2, C19orf81, SNW1, ROPN1L, OS9, ENSG00000116652, AC011445.1, IGLV1-51,
AL031056.1, GPR199P, MIR4422HG, SMC2, TTC24, CDK16, TKFC, LINC02870, DLX5, ACAD11, KANSL3, SLC7A2, CHCHD10, TMEM200C, WDR97, SH2D5, GPR137C, MIR6081, ENSG00000255254, SLC7A14, CCDC18, ACO1, PDZK1, PSMG3-AS1, TRAM2,
RPS9, ENSG00000261553, UQCRC1, TOM1L1, AC098868.1, TDRG1, HAVCR2, DDX19A, GPR158-AS1, TIGD7, H6PD, ENSG00000176998, CEP170, ENSG00000235734, BORA, PTGDS, ENSG00000250017, MAP3K9, CCDC88A, LYAR, RN7SL564P, ENSG00000276058, ENSG00000258653, AC091564.2, LSR,
CHPF2, BIRC2, DYRK3-AS1, ZNF568, RBM43, SLC35F6, AL390195.2, TOMM7, RBM27, TIMM50, TMEM60, SYNE3-AS1, MTFR2, SEMA3F-AS1, SMARCE1, EIF1AX-AS1, FOXD3-AS1, APPL1, CEP72, POP1, RIOK1, R3HDM4, RTTN, LINC02920, GSK3A,
RRP8, AL355490.2, PIGH, TRAFD1, AC012150.1, PHIP, CLPSL1, ENSG00000231793, TMEM272, ENSG00000279578, BBS7-DT, MRPL55, ZNF12, ENSG00000270977, SNORA9, ENSG00000282718, PASK, RN7SL736P, CBFB, AC125494.1, ENSG00000182230, RPS3AP20, KCNN2, CYB5A, FAXC,
INTS6, DIABLO, CNPY4, ENSG00000232022, ENSG00000232722, AC079834.2, LOC124903670, BX322557.1, MAGEH1, LINC01920, TRMT61B, TMX2-CTNND1, AL137802.2, LIME1, RANBP9, TAGAP-AS1, GNG7, MORC1, AC007292.3, GNA12, SLIRP-OT1, AL356019.1, ENSG00000272969, ENSG00000200084, HLA-A,
MLKL, PHF20L1, PEAK3, OCSTAMP, TSSC4, BFSP2, NRG2, GMPPB, PRSS3, IKZF1, ENSG00000264187, DPP3, AP000911.1, ENSG00000196301, NAV1, LINC01694, IFFO2, CNOT1, CLN6, NIT2, UBXN1, ADAMTS5, AKR1A1, IL18R1, ERCC6L2,
ARHGAP5, CFAP65-AS1, EGFL7, KDM2B, LHX3, ENSG00000254091, ENSG00000280260, POLR2M, SNORA3C, SLC39A10, FENDRR, PDE2A, WDR12, AC116337.3, SLC43A3, RNA5SP36, ENSG00000259786, ZNF33B, PRSS36, AC006449.2, SAPCD2, TGOLN2, C9orf43, PDE6D, ENSG00000279255,
APBB1, MIR4740, CRELD2, ASB8, SLC27A6, FAR1, ZNF598, ENSG00000105694, ANK1, UTP23, SDHAP4, OSTM1, ENSG00000276949, ANKRD34C-AS1, CA3, ENSG00000280414, SBSPON, AC103952.1, USP45, PNKP, FRAT1, LZTFL1, AC068025.1, H2AC13, LOC729141,
RETREG2, RPL23AP5, LHX2, BDH1, PTMA, EXOC5, PLXNA2, SLBP, CLEC4G, CLTB, SLC35D3, ENSG00000176654, LURAP1L-AS1, GPAA1, Z95331.1, AL139099.4, MIR4531, ENSG00000268790, PPIH, ENSG00000259692, ZNF44, NT5DC2, LOC124904048, LOC124904695, SNX2
